Gene set: protein processing (GO:0016485)
Species: Danio rerio
Database: FishEnrichr library GO Biological Process 2018
Set type: genes annotated to a Gene Ontology biological process

Genes (41):
- cpda (carboxypeptidase D, a)
- rhbdf1a (rhomboid 5 homolog 1a (Drosophila))
- hm13 (histocompatibility (minor) 13)
- cpz (carboxypeptidase Z)
- rce1b (Ras converting CAAX endopeptidase 1b)
- LOC100005266
- sppl2b (signal peptide peptidase like 2B)
- cpxm1a (carboxypeptidase X, M14 family member 1a)
- spcs1 (signal peptidase complex subunit 1)
- cpe (carboxypeptidase E)
- aph1b (aph-1B gamma-secretase subunit)
- uqcrc1 (ubiquinol-cytochrome c reductase core protein 1)
- si:ch211-51a6
- lgmn (legumain)
- si:ch1073-174d20
- rce1a (Ras converting CAAX endopeptidase 1a)
- uqcrc2b (ubiquinol-cytochrome c reductase core protein 2b)
- rhbdf1b (rhomboid 5 homolog 1b (Drosophila))
- cpdb (carboxypeptidase D, b)
- si:ch73-127m5
- zgc:114200 (zgc:114200)
- oma1 (OMA1 zinc metallopeptidase)
- uqcrc2a (ubiquinol-cytochrome c reductase core protein 2a)
- sppl3 (signal peptide peptidase 3)
- cpn1 (carboxypeptidase N subunit 1)
- tysnd1 (trypsin like peroxisomal matrix peptidase 1)
- cpxm1b (carboxypeptidase X, M14 family member 1b)
- pmpcb (peptidase, mitochondrial processing subunit beta)
- aebp1a (AE binding protein 1a)
- psen1 (presenilin 1)
- pmpca (peptidase, mitochondrial processing subunit alpha)
- spcs3 (signal peptidase complex subunit 3)
- cpm (carboxypeptidase M)
- afg3l2 (AFG3 like matrix AAA peptidase subunit 2)
- tmem208 (transmembrane protein 208)
- sec11a (SEC11 homolog A, signal peptidase complex subunit)
- si:ch1073-459j12
- spcs2 (signal peptidase complex subunit 2)
- zmpste24 (zinc metallopeptidase, STE24 homolog)
- lonp2 (lon peptidase 2, peroxisomal)
- LOC100005129
